Organism: Drosophila melanogaster
Source: Alliance of Genome Resources disease annotations
Evidence codes: IEA electronic annotation

Associated genes (1):
- IntS1 (Integrator 1): implicated via orthology, IEA based on INTS1 (Hsa), ints1 (Dre)

Disease: neurodevelopmental disorder with cataracts, poor growth, and dysmorphic facies
A syndrome that is characterized by impaired intellectual development with absent language and short stature and that has material basis in homozygous mutation in the INTS1 gene on chromosome 7p22.
Identifier: DOID:0070346
Synonyms: INTS1-RELATED CONDITION; NDCAGF
Parent terms: is a syndrome; is a cataract; is a Facies; is a Neurodevelopmental Disorders; is a Growth Disorders
